GO term: acetylgalactosaminyl-O-glycosyl-glycoprotein beta-1,6-N-acetylglucosaminyltransferase activity
Species: Macaca mulatta
Database: Gene Ontology annotations
Description: Catalysis of the reaction: N-acetyl-beta-D-glucosaminyl-1,3-N-acetyl-D-galactosaminyl-R + UDP-N-acetyl-D-glucosamine = N-acetyl-beta-D-glucosaminyl-1,6-(N-acetyl-beta-D-glucosaminyl-1,3)-N-acetyl-D-galactosaminyl-R + UDP.
Identifier: GO:0047225
Parent terms: is a acetylglucosaminyltransferase activity; is a catalytic activity, acting on a glycoprotein
Aspect: molecular function
Evidence codes: IEA electronic annotation

Genes annotated directly (1):
- GCNT3 (glucosaminyl (N-acetyl) transferase 3, mucin type): enables, IEA
